Phenotype: mature B cell
Species: Danio rerio
Database: ZFIN single-gene phenotypes, by affected structure or process
Description: A B cell that is mature, having left the bone marrow. Initially, these cells are IgM-positive and IgD-positive, and they can be activated by antigen.
Identifier: ZFA:0009331
Synonyms: mature B lymphocyte; mature B-cell; mature B-lymphocyte
Parent terms: is a professional antigen presenting cell; is a B cell
Aspect: zebrafish anatomy

Genes whose perturbation gives this phenotype (2):
- il2rga (interleukin 2 receptor subunit gamma a): (decreased amount) il2rga<mdu4/+>; il2rga<mdu2/+> ZDB-PUB-151122-1
- rag1 (recombination activating 1): (absent) rag1<t26683/t26683> ZDB-PUB-170810-6
